GO term: succinate-CoA ligase activity
Species: Mus musculus
Database: Gene Ontology annotations
Description: Catalysis of the reaction: succinate + CoA + nucleotide triphosphate = nucleotide diphosphate + phosphate + succinyl-CoA.
Identifier: GO:0004774
Parent terms: is a CoA-ligase activity
Child terms with annotated genes: succinate-CoA ligase (ADP-forming) activity (2); succinate-CoA ligase (GDP-forming) activity (2)
Aspect: molecular function
Evidence codes: IEA electronic annotation; ISS sequence or structural similarity

Genes annotated directly (2):
- Sucla2 (succinate-Coenzyme A ligase, ADP-forming, beta subunit): enables, ISS PMID:9765291
- Suclg1 (succinate-CoA ligase, GDP-forming, alpha subunit): enables, IEA

Further genes annotated to more specific terms (1):
- Suclg2 (succinate-Coenzyme A ligase, GDP-forming, beta subunit)
